Organism: Homo sapiens
Source: ChEA3 tissue library, heart
Content: genes co-expressed with the factor in samples of this tissue

Co-expressed genes (300):
NR4A1, ZNF331, EGR1, EGR2, NR4A2, FOSB, ATF3, DUSP2, DNAJB1, ZG16, RP11-5P18.10, ZFP36, SELE, OTUD1, ASTL, CSRNP1, HSPA1B, HSPA1A, HSPH1, BCAS2, SLC19A2, RPS15AP16, TP53TG5, FOSL2, OTUD7A,
PPP1R15A, BNIPL, DNAJA4, CHMP4BP1, CLK1, RP11-383F6.1, FOS, TRIM74, BIRC3, DUSP8, LINC02572, RNF122, PCDHB4, HSP90AA1, CXCL2, BAG3, TENT5A, HADHAP1, MCL1, FUT1, NFIL3, CD180, KLF4, CD83, GPR4,
BHLHE40, MAFF, CH507-42P11.8, ZFAND2A, PIGA, JUNB, ADCYAP1R1, ADH7, GOLGA8J, SIK1, C11orf96, SOCS3, GEM, HBEGF, GCH1, ADAMTS4, JUN, RPL35P6, GIPC2, DUSP1, USP2, CLEC1A, DNAJB4, XIRP1, ITPRIP,
CH25H, CHORDC1, TCIM, PTGER4, STOM, BCL3, FN3K, AOC2, OPHN1, PITPNM2, APOLD1, TIPARP, RHOB, LCP2, SIRT4, CX3CL1, CTD-2521M24.13, CREB5, SOX7, RP11-460E7.8, ETS2, GADD45B, RPL32P1, FAM43A, THBD,
TECRP1, RND1, RP11-309L24.4, RP11-344N10.4, ZBTB21, CRISPLD2, CEACAM1, HSPA6, AC007325.1, RPL7P49, GPAT3, CA8, ABRA, EDNRB, BTG2, NOD2, SLC6A1, TAMALIN, DGKD, DNAJC27, CCL8, RGS1, RP11-631M6.2, TOB1, CYTH1,
LONRF3, GIMAP5, MARK2P8, DLL1, RPS6KL1, NFKBIZ, SHANK3, AC023271.1, SMTN, RP5-934G17.6, IL6R, MPP3, KRT8P41, MX2, JMJD6, PDE8A, LAG3, DNAJB6, PLSCR1, C2CD4B, MTHFR, TCF24, GRAMD4, GZF1, ILKAP,
POMZP3, AC093838.4, STEAP4, CDH19, SLC5A4, PLXDC1, PDE4D, FAHD2CP, MAP3K14, BEST1, BCL6, PCDHB16, TRIB1, ICOSLG, CNNM4, MRPL37P1, DTX1, PRMT9, NDRG1, ENPEP, KLF10, AC055733.1, IFIH1, KCNMB2, CDIN1,
LTBP4, COL15A1, PELI1, SCML1, UBC, LYRM1, VSIG2, CH17-296N19.1, SMG1P4, RP11-641C17.2, EFCC1, ARMCX1, AVPR1A, IRF1, KLK14, LDLRAD4, HEYL, SLC43A3, RETREG1, RP11-486B10.4, EREG, DOCK6, SECTM1, UBE2B, MYO15B,
BATF3, PITPNC1, NRARP, IL10, ZBTB43, TSPYL2, SLC12A7, GADD45G, CYP1A1, RAB15, LOXHD1, MROH5, CCL2, PPTC7, P2RY8, CLDN12, JUND, TC2N, CMPK2, FEM1C, TOGARAM2, DLL4, UBE2D1, FGL2, ANKRD9,
SLC6A10P, IGF1, SLED1, FBXW7, GPR3, CH507-9B2.1, SH3GL1P3, ABHD3, GALNT16, N4BP2L1, TRIM69, CPEB4, EOLA1, NAMPT, CLMN, PTGS2, PCDHGC5, RET, SOX10, CD55, USP9YP21, PLEKHG1, LARP4P, PRXL2C, ARC,
NIPSNAP3B, PLPP3, FES, ELF1, LRRC14B, PRKAG2, CSF3, PDCL3P5, CNTN3, ARID5B, CBFA2T3, IL1RN, ATP1A3, SBNO2, DBNDD2, RP11-159H10.4, MYO18A, LYSMD3, SLCO1C1, FLCN, LPL, ADRB1, ITM2A, PFKFB2, SPARCL1,
CDH23, RBFOX1, CLDND1, TMEM143, FCGR2C, ST6GALNAC4P1, PATL2, SLFN11, ZFAND5, MCF2L, LMBR1L, POM121L7P, NOAZFP, TDRD10, IL15RA, CCDC127, RAPGEF5, ATP8B4, TP53INP2, S1PR1, ARHGEF7, EIF4EP1, RFX2, NDUFAF5, RNFT1

Transcription factor: NR4A3 (nuclear receptor subfamily 4 group A member 3)
